Organism: Mus musculus
Source: miEAA, miRWalk GO mature

microRNAs (7):
- mmu-miR-24-3p
- mmu-miR-324-3p
- mmu-miR-541-5p
- mmu-miR-149-5p
- mmu-miR-25-3p
- mmu-miR-7b-5p
- mmu-miR-9-5p

microRNA set: GO1901016 regulation of potassium ion transmembrane transporter activity
